Organism: Saccharomyces cerevisiae S288C
Source: Gene Ontology annotations
Aspect: molecular function
Evidence codes: EXP inferred from experiment; IBA biological aspect of ancestor; IEA electronic annotation; IMP mutant phenotype; RCA reviewed computational analysis

Genes annotated directly (1):
- PNC1: enables, EXP PMID:17382284; IMP PMID:19381334; IEA; IBA; 2 more

GO term: nicotinamidase activity
Catalysis of the reaction: nicotinamide + H2O = nicotinate + NH4+.
Identifier: GO:0008936
Parent terms: is a amidase activity
